PMC6543449 F2
Homo sapiens, Enrichr library PFOCR Pathways 2023

Study: PMC6543449
Set type: genes read from a pathway figure of a published paper
Resource: https://pfocr.wikipathways.org/

Genes (12):
IFNAR2, IRF1, IRF2, IRF7, NES, STAT2, STAT3, TIRAP, TLR3, TLR4, TLR7, TLR9
